Relations of Homo sapiens ANKRD37 in curated interaction databases, through Pathway Commons

ANKRD37 interacts with HIF1AN (IntAct/BioGRID) [PMID 32296183]; TOP3B (BioGRID) [PMID 35748872]; ZNF76 (IntAct/BioGRID) [PMID 32296183].